GO term: nuclear-transcribed mRNA catabolic process, 3'-5' exonucleolytic nonsense-mediated decay
Species: Sus scrofa
Database: Gene Ontology annotations
Description: The chemical reactions and pathways resulting in the breakdown of the nuclear-transcribed mRNA transcript body of an mRNA in which an amino-acid codon has changed to a nonsense codon; occurs when the 3' end is not protected by a 3'-poly(A) tail; degradation proceeds in the 3' to 5' direction.
Identifier: GO:0070478
Synonyms: 3'-5' NMD; 3'-5' nonsense-mediated decay; 3'-5' nonsense-mediated mRNA decay; nuclear-transcribed mRNA breakdown, 3'-5' exonucleolytic nonsense-mediated decay; nuclear-transcribed mRNA catabolism, 3'-5' exonucleolytic nonsense-mediated decay; nuclear-transcribed mRNA degradation, 3'-5' exonucleolytic nonsense-mediated decay
Parent terms: is a nuclear-transcribed mRNA catabolic process, nonsense-mediated decay
Aspect: biological process
Evidence codes: IBA biological aspect of ancestor

Genes annotated directly (1):
- SKIC2 (SKI2 subunit of superkiller complex): involved in, IBA
